GO term: type II interferon receptor activity
Species: Mus musculus
Database: Gene Ontology annotations
Description: Combining with interferon-gamma (a type II interferon) and transmitting the signal from one side of the membrane to the other to initiate a change in cell activity.
Identifier: GO:0004906
Synonyms: IFN-gamma receptor activity; IFNG receptor activity; interferon-gamma receptor activity
Parent terms: is a interferon receptor activity
Aspect: molecular function
Evidence codes: IEA electronic annotation; ISO sequence orthology

Genes annotated directly (2):
- Ifngr2 (interferon gamma receptor 2): enables, IEA; ISO
- Ifngr1 (interferon gamma receptor 1): enables, IEA; ISO
